Gene set: SATB2
Species: Homo sapiens
Database: Enrichr library BioPlex 2017
Set type: proteins that physically interact with the named protein or belong to its complex
Resource: http://bioplex.hms.harvard.edu/

Genes (14):
- L3MBTL1 (L3MBTL histone methyl-lysine binding protein 1)
- NR1D2 (nuclear receptor subfamily 1 group D member 2)
- PLK1 (polo like kinase 1)
- RFPL4B (ret finger protein like 4B)
- CPNE5 (copine 5)
- NCAPH2 (non-SMC condensin II complex subunit H2)
- ASB3 (ankyrin repeat and SOCS box containing 3)
- C6orf141 (chromosome 6 open reading frame 141)
- HSFY1 (heat shock transcription factor Y-linked 1)
- LHX6 (LIM homeobox 6)
- MORF4L2 (mortality factor 4 like 2)
- QPRT (quinolinate phosphoribosyltransferase)
- KLHL20 (kelch like family member 20)
- MAGEA10 (MAGE family member A10)
